Organism: Pseudomonas aeruginosa PAO1
Source: Gene Ontology annotations
Aspect: molecular function
Evidence codes: IBA biological aspect of ancestor; IEA electronic annotation; TAS traceable author statement

Genes annotated directly (3):
- fur (ferric uptake regulation protein): enables, TAS PMID:8522528
- hpcB (homoprotocatechuate 2,3-dioxygenase): enables, IEA
- PA2839 (hypothetical protein): enables, IEA

Genes annotated directly: enables, IBA (6):
- PA5275 (frataxin-like protein)
- iscU (scaffold protein)
- PA3808 (hypothetical protein)
- PA3306 (hypothetical protein)
- PA0310 (hypothetical protein)
- PA2602 (hypothetical protein)

GO term: ferrous iron binding
Binding to a ferrous iron ion, Fe(II).
Identifier: GO:0008198
Parent terms: is a iron ion binding
